Organism: Homo sapiens
Source: miEAA, miRWalk GO mature

microRNAs (34):
hsa-miR-18a-3p, hsa-let-7e-5p, hsa-miR-128-3p, hsa-miR-1-3p, hsa-miR-92a-3p, hsa-miR-92b-3p, hsa-miR-320a-3p, hsa-miR-183-5p, hsa-miR-17-5p, hsa-miR-877-3p, hsa-let-7b-5p, hsa-miR-124-3p, hsa-miR-25-3p, hsa-miR-193b-3p, hsa-miR-122-5p, hsa-miR-760, hsa-miR-16-5p, hsa-miR-27a-3p, hsa-miR-30a-5p, hsa-miR-151a-5p, hsa-miR-23a-3p, hsa-miR-197-3p, hsa-miR-30a-3p, hsa-miR-149-5p, hsa-miR-1296-5p,
hsa-miR-7-5p, hsa-miR-30c-5p, hsa-miR-324-3p, hsa-miR-125b-2-3p, hsa-miR-615-3p, hsa-miR-361-5p, hsa-miR-222-3p, hsa-miR-103a-3p, hsa-miR-484

microRNA set: GO0048188 set1c compass complex
